Gene list: abnormal radial glial cell morphology
Species: Mus musculus (genes given as human orthologs)
Database: Harmonizome dataset MPO Gene-Phenotype Associations
Description: any structural anomaly of the supporting cells of the developing central nervous system that guide neuronal migration during development and exchange metabolites with developing and migrating neurons; these cells differentiate into astrocytes and some neuronal types in the adult (Mammalian Phenotype Ontology, MP_0003648)
Link: http://www.informatics.jax.org/searches/Phat.cgi?id=MP:0003648
Set type: phenotype
Association: gene-phenotype associations from phenotyping studies of knockout mice
Measurement: association by various assays depending on phenotype

Genes (15):
ADGRG1, CRPPA, FKRP, FOXC1, FOXP2, GLI3, HSPG2, ITGB8, LAMC1, NEUROG2, NR2E1, NRG1, PAFAH1B1, PLXNB2, RORA
